Disease: Ehlers-Danlos syndrome arthrochalasia type 2
Species: Xenopus tropicalis
Database: Alliance of Genome Resources disease annotations
Description: An Ehlers-Danlos syndrome that has material basis in heterozygous mutation in the COL1A2 gene on chromosome 7q21.
Identifier: DOID:0080728
Synonyms: EDS7B; EDSARTH2; EDS VIIB; Ehlers-Danlos syndrome type VIIB, autosomal dominant
Parent terms: is a autosomal dominant disease; is a Ehlers-Danlos Syndrome Type 7
Evidence codes: IEA electronic annotation

Associated genes (1):
- col1a2 (collagen type I alpha 2): implicated via orthology, IEA based on COL1A2 (Hsa)
